Organism: Bos taurus
Source: Gene Ontology annotations
Aspect: biological process
Evidence codes: IBA biological aspect of ancestor; IEA electronic annotation; ISS sequence or structural similarity

Genes annotated directly (4):
- GATA6 (GATA binding protein 6): involved in, IEA
- MEF2C (myocyte enhancer factor 2C): involved in, ISS
- MRTFB (myocardin related transcription factor B): involved in, IBA
- MYOCD (myocardin): involved in, IEA

Further genes annotated to more specific terms (8):
- EDNRA (endothelin receptor type A)
- QKI (QKI, KH domain containing RNA binding)
- NOTCH1 (notch receptor 1)
- HES1 (hes family bHLH transcription factor 1)
- EFEMP2 (EGF containing fibulin extracellular matrix protein 2)
- EDNRB (endothelin receptor type B)
- MESP1 (mesoderm posterior bHLH transcription factor 1)
- ENG (endoglin)

GO term: smooth muscle cell differentiation
The process in which a relatively unspecialized cell acquires specialized features of a smooth muscle cell; smooth muscle lacks transverse striations in its constituent fibers and are almost always involuntary.
Identifier: GO:0051145
Synonyms: nonstriated muscle cell differentiation
Parent terms: is a muscle cell differentiation
Child terms with annotated genes: enteric smooth muscle cell differentiation (1); vascular associated smooth muscle cell differentiation (9)
